Cell type: Cerebellar interneuron, Brain
Species: Mus musculus
Database: CellMarker 2.0
Cell Ontology: CL:0000099
Papers: Scalable analysis of cell-type composition from single-cell transcriptomics using deep recurrent learning. Nature methods 2019 (PMID 30886411)
Tissue: Brain
Condition: normal

Marker genes (2):
- Mki67 (antigen identified by monoclonal antibody Ki 67): experiment (PMID 30886411)
- Pax3 (paired box 3): experiment (PMID 30886411)
